# Abnormal circulating interleukin 6 concentration

Organism: Homo sapiens
Source: Human Phenotype Ontology gene annotations

Any deviation from the normal range of the concentration of interleukin 6 (IL-6) in the blood circulation.

Genes in whose patients this phenotype was looked for and not seen (1):
- OAS2 (2'-5'-oligoadenylate synthetase 2): autoimmune interstitial lung, joint, and kidney disease (OMIM:621409, 0/1)

Further genes annotated to more specific terms (20):
PSMB8 LYN HLA-B PRF1 MEFV STXBP2 PTPN22 PLCG1 P4HA2 HMOX1 HLA-DRB1 STX11 IL6R OTULIN SASH3 PTPN6 UNC13D ELF4 PSMB9 CBLB

Identifier: HP:6000441
Parent terms: is a Abnormal circulating interleukin concentration
Child terms with annotated genes: Increased circulating interleukin 6 concentration (20)
